Organism: Sus scrofa
Source: Gene Ontology annotations
Aspect: molecular function
Evidence codes: IEA electronic annotation

Genes annotated directly (1):
- SLC39A9 (solute carrier family 39 member 9): enables, IEA

GO term: zinc efflux transmembrane transporter activity
Enables the transfer of a zinc ion or zinc ions from the inside of the cell to the outside of the cell across a membrane.
Identifier: GO:0022883
Synonyms: zinc efflux permease activity
Parent terms: is a zinc ion transmembrane transporter activity; is a monoatomic cation efflux transmembrane transporter activity
